# SRP-dependent cotranslational protein targeting to membrane

Organism: Schizosaccharomyces pombe
Source: Gene Ontology annotations
Aspect: biological process
Evidence codes: IBA biological aspect of ancestor; IC inferred by curator; IEA electronic annotation; IMP mutant phenotype; ISO sequence orthology

The targeting of proteins to a membrane that occurs during translation and is dependent upon two key components, the signal-recognition particle (SRP) and the SRP receptor. SRP is a cytosolic particle that transiently binds to the endoplasmic reticulum (ER) signal sequence in a nascent protein, to the large ribosomal unit, and to the SRP receptor in the ER membrane.

Genes annotated directly (9):
- srp14 (signal recognition particle subunit Srp14): involved in, IEA
- sec63 (translocation subcomplex subunit Sec63): involved in, ISO; IBA
- sec65 (RNA-binding signal recognition particle subunit Sec65): involved in, IEA
- srp54 (RNA-binding signal recognition particle subunit Srp54): involved in, IMP PMID:7969124; IEA
- srp102 (signal recognition particle receptor beta subunit Srp102): involved in, IC
- srp72 (signal recognition particle subunit Srp72): involved in, IEA; IBA
- srp68 (putative signal recognition particle subunit protein): involved in, IEA; IBA
- srp21 (signal recognition particle subunit Srp21): involved in, IEA; IBA
- srp101 (signal recognition particle receptor alpha subunit Srp101): involved in, IEA; ISO

Further genes annotated to more specific terms (6):
sil1 sec61 sbh1 sec6102 sss1 SPOM_SPBC1271.05C

Identifier: GO:0006614
Synonyms: SRP-dependent cotranslational membrane targeting; SRP-dependent cotranslational protein-membrane targeting
Parent terms: is a cotranslational protein targeting to membrane; is a protein targeting to ER
Child terms with annotated genes: SRP-dependent cotranslational protein targeting to membrane, translocation (8); SRP-dependent cotranslational protein targeting to membrane, signal sequence recognition (6)
